GO term: oligosaccharyltransferase complex binding
Species: Mus musculus
Database: Gene Ontology annotations
Description: Binding to an oligosaccharyltransferase complex.
Identifier: GO:0062062
Parent terms: is a protein-containing complex binding
Aspect: molecular function
Evidence codes: IBA biological aspect of ancestor; IDA direct assay; ISS sequence or structural similarity

Genes annotated directly (2):
- Tmem258 (transmembrane protein 258): enables, IDA PMID:27974209; IBA
- Tusc3 (tumor suppressor candidate 3): enables, ISS
